Organism: Homo sapiens
Source: Enrichr library HuBMAP ASCT plus B augmented w RNAseq Coexpression
Set type: marker genes of a cell type
Resource: https://hubmapconsortium.github.io/ccf-asct-reporter/

Genes (100):
- MAPK8IP2 (mitogen-activated protein kinase 8 interacting protein 2)
- JAKMIP3 (Janus kinase and microtubule interacting protein 3)
- MAPT (microtubule associated protein tau)
- WIF1 (Wnt inhibitory factor 1)
- TPPP (tubulin polymerization promoting protein)
- ABCA3 (ATP binding cassette subfamily A member 3)
- OLFM1 (olfactomedin 1)
- PDIA2 (protein disulfide isomerase family A member 2)
- CHRM1 (cholinergic receptor muscarinic 1)
- RIMKLA (ribosomal modification protein rimK like family member A)
- VWA5B2 (von Willebrand factor A domain containing 5B2)
- RIMS4 (regulating synaptic membrane exocytosis 4)
- SFTA3 (surfactant associated 3)
- JAG2 (jagged canonical Notch ligand 2)
- HPCA (hippocalcin)
- SFTA2 (surfactant associated 2)
- HID1 (HID1 domain containing)
- SRCIN1 (SRC kinase signaling inhibitor 1)
- LONRF2 (LON peptidase N-terminal domain and ring finger 2)
- SEZ6L2 (seizure related 6 homolog like 2)
- ZDHHC11B (zDHHC palmitoyltransferase 11B (putative))
- NEBL (nebulette)
- CFAP90 (cilia and flagella associated protein 90)
- HMGCLL1 (3-hydroxy-3-methylglutaryl-CoA lyase like 1)
- SFTPA2 (surfactant protein A2)
- CRTAC1 (cartilage acidic protein 1)
- ABCC8 (ATP binding cassette subfamily C member 8)
- LIMCH1 (LIM and calponin homology domains 1)
- PRR36 (proline rich 36)
- CPLX1 (complexin 1)
- TMEM151A (transmembrane protein 151A)
- INPP5J (inositol polyphosphate-5-phosphatase J)
- SYBU (syntabulin)
- ENTREP1 (endosomal transmembrane epsin interactor 1)
- PCDHB4 (protocadherin beta 4)
- KIF1A (kinesin family member 1A)
- ADGRA1 (adhesion G protein-coupled receptor A1)
- SYT7 (synaptotagmin 7)
- PCP4 (Purkinje cell protein 4)
- SFTPA1 (surfactant protein A1)
- SPARCL1 (SPARC like 1)
- EPB41L1 (erythrocyte membrane protein band 4.1 like 1)
- COBL (cordon-bleu WH2 repeat protein)
- LGI3 (leucine rich repeat LGI family member 3)
- ABCA2 (ATP binding cassette subfamily A member 2)
- APLP1 (amyloid beta precursor like protein 1)
- FAIM2 (Fas apoptotic inhibitory molecule 2)
- TMEM179 (transmembrane protein 179)
- SHC2 (SHC adaptor protein 2)
- PGC (progastricsin)
- GRIA2 (glutamate ionotropic receptor AMPA type subunit 2)
- AQP4 (aquaporin 4)
- HAPLN2 (hyaluronan and proteoglycan link protein 2)
- SPTBN4 (spectrin beta, non-erythrocytic 4)
- ARFGEF3 (ARFGEF family member 3)
- SYT4 (synaptotagmin 4)
- STXBP1 (syntaxin binding protein 1)
- TMEM125 (transmembrane protein 125)
- CSPG5 (chondroitin sulfate proteoglycan 5)
- KCNQ2 (potassium voltage-gated channel subfamily Q member 2)
- PPFIA2 (PPFI scaffold protein A2)
- NTSR2 (neurotensin receptor 2)
- SH3GL2 (SH3 domain containing GRB2 like 2, endophilin A1)
- CASKIN1 (CASK interacting protein 1)
- NCAM2 (neural cell adhesion molecule 2)
- BRINP3 (BMP/retinoic acid inducible neural specific 3)
- SCRT1 (scratch family transcriptional repressor 1)
- GRIK3 (glutamate ionotropic receptor kainate type subunit 3)
- PPFIA3 (PPFI scaffold protein A3)
- CTNND2 (catenin delta 2)
- MCF2L (MCF.2 cell line derived transforming sequence like)
- PTPRT (protein tyrosine phosphatase receptor type T)
- VSTM2L (V-set and transmembrane domain containing 2 like)
- NKX2-1 (NK2 homeobox 1)
- MAPK8IP1 (mitogen-activated protein kinase 8 interacting protein 1)
- CACNG4 (calcium voltage-gated channel auxiliary subunit gamma 4)
- RGS11 (regulator of G protein signaling 11)
- MAP2 (microtubule associated protein 2)
- ACTL6B (actin like 6B)
- PCLO (piccolo presynaptic cytomatrix protein)
- GGTLC1 (gamma-glutamyltransferase light chain 1)
- PEBP4 (phosphatidylethanolamine binding protein 4)
- TTBK1 (tau tubulin kinase 1)
- SFTPD (surfactant protein D)
- TMEM59L (transmembrane protein 59 like)
- GABRD (gamma-aminobutyric acid type A receptor subunit delta)
- CELSR2 (cadherin EGF LAG seven-pass G-type receptor 2)
- RAB6B (RAB6B, member RAS oncogene family)
- SFTPC (surfactant protein C)
- PPP1R1B (protein phosphatase 1 regulatory inhibitor subunit 1B)
- CKB (creatine kinase B)
- GRIN1 (glutamate ionotropic receptor NMDA type subunit 1)
- SNAP91 (synaptosome associated protein 91)
- PLXNB3 (plexin B3)
- LMO3 (LIM domain only 3)
- CACNA2D2 (calcium voltage-gated channel auxiliary subunit alpha2delta 2)
- MAPK4 (mitogen-activated protein kinase 4)
- RAP1GAP (RAP1 GTPase activating protein)
- CPE (carboxypeptidase E)
- USP54 (ubiquitin specific peptidase 54)

Set: At2 (id:54)
